microRNA set: negative regulation of mast cell activation involved in immune response (GO:0033007)
Species: Mus musculus
Database: miEAA, GO Annotations indirect mature

microRNAs (35):
mmu-miR-291b-5p, mmu-miR-546, mmu-miR-129-1-3p, mmu-miR-5101, mmu-miR-3106-5p, mmu-miR-150-5p, mmu-miR-5125, mmu-miR-294-3p, mmu-miR-129-5p, mmu-miR-302d-3p, mmu-miR-105, mmu-miR-30c-5p, mmu-miR-30d-5p, mmu-miR-5127, mmu-miR-1194, mmu-miR-129-2-3p, mmu-miR-653-5p, mmu-miR-30a-5p, mmu-miR-3064-5p, mmu-miR-24-3p, mmu-miR-291a-5p, mmu-miR-302b-3p, mmu-miR-30e-5p, mmu-miR-1896, mmu-miR-3470b,
mmu-miR-302a-3p, mmu-miR-3085-3p, mmu-miR-384-5p, mmu-miR-3110-5p, mmu-miR-295-3p, mmu-miR-713, mmu-miR-3471, mmu-miR-30b-5p, mmu-miR-291a-3p, mmu-miR-3087-3p
